# LINC02145

Organism: Homo sapiens
Source: Enrichr library lncHUB lncRNA Co-Expression
Set type: genes whose expression correlates most with the named gene across public RNA-seq samples
Resource: https://amp.pharm.mssm.edu/lnchub/

Genes (100):
AGAP4, AGAP5, AGAP6, AKAP8L, APBB3, C2orf92, CATSPER2, CCDC180, CCNL2, CDRT4, CELF6, CENATAC, CFAP70, CHKB-CPT1B, CLK1, CLK4, CSAD, DMTF1, DNAH1, DNHD1, DRICH1, FAM156A, FAM156B, FAM193B, FAM229A,
FNBP4, GARIN1A, GOLGA6L4, INTS3, L3MBTL1, LENG8, LRRC37A3, LUC7L, LUC7L3, LY6G5B, MAN2C1, MATCAP1, MROH7, MSANTD2, MZF1, NEIL1, NPHP3, NPIPA1, NPIPA2, NPIPA3, NPIPA5, NPIPA7, NPIPA8, NPIPA9, NPIPB11,
NPIPB12, NPIPB13, NPIPB2, NPIPB3, NPIPB4, NPIPB5, NPIPB6, NPIPB7, NTN5, PILRB, PLA2G6, PLAC8L1, PNISR, RABL2A, RBM6, REELD1, RNPC3, RSRP1, SFSWAP, SLC25A27, SPACA6, SPEF2, STK36, SZT2, TNRC6A,
TRIM52, TRMT10B, TRPV1, TSC1, TSSK3, TTLL3, TUBGCP6, TVP23C-CDRT4, UNKL, WDR27, WDR73, WDR97, ZDHHC11, ZMAT1, ZNF177, ZNF224, ZNF251, ZNF337, ZNF354B, ZNF471, ZNF546, ZNF559-ZNF177, ZNF692, ZNF83, ZSCAN30
